Organism: Homo sapiens
Source: ChEA3 tissue library, upper GI
Content: genes co-expressed with the factor in samples of this tissue

Co-expressed genes (300):
ALPK3, ARAP1, SPATA31H1, TFCP2L1, PIP5K1C, TMEM94, NCR3LG1, CASTOR2, JADE2, PDXK, MAVS, PSD4, DENND11, CCDC85C, KIF1C, TPSB2, PLXNA1, MGAT5, H2AC7, SYPL2, ENTPD7, C22orf23, BLTP2, CTDSP2, AMER1,
FOXK1, GFI1, IKZF1, EWSR1, IRF2BP1, AKAP5, KLF13, NDST1, HSPG2, TMEM250, DAB2IP, TMPRSS6, ASAP2, MEGF8, DNAJC5, SLFNL1, DAG1, ERF, ABC13-47488600E17.1, ITGB3, CTD-2370N5.3, FRG1FP, UCK2, SLC25A15, SBF1,
CMTM4, IFNLR1, HNRNPMP1, RP11-198M15.1, RP11-557J10.3, MTOR, CEACAM3, PBX2P1, RGP1, TRIM25, SYCE1, GRAMD4, LLGL1, FBXW4P1, LAMC1, MICALL1, NUDT19P5, RP11-259G18.1, IGHV3OR16-13, AC027612.4, ZNF209P, F5, RP11-341D18.5, LONRF2P2, GTF2IP3,
CTC-429P9.4, CTB-187L3.1, ATP5F1AP2, EIF4EBP2, RAB11FIP4, ANKRD52, CH17-60O17.7, TBC1D16, RP13-383K5.4, AC005795.1, HTT, VSIG8, TEX2, NFE2L1, RP5-875O13.7, SLC38A1, TTLL11, HCFC1, PPARGC1B, TMEM181, TPSD1, MEPCE, TLN1, RP11-497H16.8, SLC25A1P5,
PCNX3, DPH3P1, ALKBH5, HIPK2, SACK1F, RP11-1212A22.1, RP1-47A17.1, SCMH1, FLNA, POLR1A, LRP1, SRP68, KLHL11, NACC1, MAPK13, DYSF, ARFGEF2, FOSL2, AL590235.1, KMT2B, GAS2L1, EHBP1L1, ZBTB47, FOCAD, ATL2,
EXOC7, VPS13D, ARID5A, MAPKAPK2, HUWE1, GATA2, SSTR1, VCL, TATDN2P2, DPP9, HERC2, UBR4, IRAG1, TNFRSF17, SVIL, SKI, MYRIP, RNF213, ARRDC4, PLIN4, AHNAK, PRUNE2, EVC, RP11-47G11.2, CIBAR1P1,
TSC2, GBF1, TDRD7, KHNYN, ATP2A2, IGHD, ELL, ZMYND19, C1orf74, HS6ST1P1, UNC119B, RP11-10G12.2, ZC3H4, AMBRA1, PDIA3P1, ARHGEF11, ZGPAT, RIPK1, RP11-152F13.13, NRP2, MAFG, TNS1, ZBTB33, MYC, KCND3,
IGKV1-9, AL135787.1, DUSP8P5, PROCA1, SORBS1, ACACA, ATXN1L, ACAP3, RP11-514P8.6, ANXA11, SOWAHB, KREMEN1, TSC22D3, CPTP, PPP1R12B, RP3-468K18.7, PCDHGA4, SLC13A2, ETV3, UST, TMEM245, ADAM8, DLST, GCN1, ATP10A,
NOTCH2, KCNAB2, TRPM2, RINT1, PALLD, NACC2, RNF31, SENP3, PRRC2B, SPTB, FYCO1, RAPGEF1, ABCC1, DYNC1H1, PYGB, NCS1, LMTK2, NBEAL2, C10orf55, DHX37, TPSAB1, LCN10, IL6STP1, CTBP2P8, ERFE,
ELF4, TAGLN2P1, PLXNB2, CSRP1, JMJD4, ZFYVE26, FLNC, TRIO, IGHV3-23, CCDC134, ZZEF1, PITPNM3, ZNF672, ITGA5, DUSP3, ZNF460, SYNPO, GUCY2D, RXRA, TRIM28, PRRC2A, MFN2, AHNAK2, IVNS1ABP, PKD1,
HK1, CTNNB1, ATOH8, VDR, ATL3, MTA2, PTPN11, NUP155, MBNL1, TEAD1, SH2D5, MYORG, RP11-958N24.1, PBXIP1, DVL3, SRCAP, PEBP4, SIGLEC1, MGAT1, ZBTB4, ATP5PBP5, SETP5, SLC7A1, MYH11, CSNK2A2,
ADAM15, INSL3, ZMYM2, RP11-781E19.1, TMEM252, HMGN4, GYS1, TPM3P6, ASB1, EFCAB14, NSD1, MGAT4B, GDF7, SEC24C, CPT1A, ZC3H7B, HMCN1, LAMB2, RPS6KA2, SYNPO2, DENND10P1, SEC16A, PPP6R1, CEP170B, AP1G1

Transcription factor: CUX1 (cut like homeobox 1)
